Curated Gene Ontology annotations of one organism
Evidence codes: ISS sequence or structural similarity

cytoplasm (cellular component, GO:0005737)
- EGR2 (E3 SUMO-protein ligase EGR2): located in, ISS

mitochondrial inner membrane (cellular component, GO:0005743)
- MT-CO2 (Cytochrome c oxidase subunit 2): located in, ISS

nucleus (cellular component, GO:0005634)
- EGR2: located in, ISS

respiratory chain complex IV (cellular component, GO:0045277)
- MT-CO2: part of, ISS

Schwann cell differentiation (biological process, GO:0014037)
- EGR2: involved in, ISS

facial nerve structural organization (biological process, GO:0021612)
- EGR2: involved in, ISS

positive regulation of DNA-templated transcription (biological process, GO:0045893)
- EGR2: involved in, ISS

positive regulation of Schwann cell differentiation (biological process, GO:0014040)
- EGR2: involved in, ISS

positive regulation of myelination (biological process, GO:0031643)
- EGR2: involved in, ISS

positive regulation of transcription by RNA polymerase II (biological process, GO:0045944)
- EGR2: involved in, ISS

protein export from nucleus (biological process, GO:0006611)
- EGR2: involved in, ISS

rhombomere 3 structural organization (biological process, GO:0021659)
- EGR2: involved in, ISS

rhombomere 5 structural organization (biological process, GO:0021665)
- EGR2: involved in, ISS

skeletal muscle cell differentiation (biological process, GO:0035914)
- EGR2: involved in, ISS

DNA-binding transcription factor activity (molecular function, GO:0003700)
- EGR2: enables, ISS

DNA-binding transcription factor activity, RNA polymerase II-specific (molecular function, GO:0000981)
- EGR2: enables, ISS

chromatin binding (molecular function, GO:0003682)
- EGR2: enables, ISS

cytochrome-c oxidase activity (molecular function, GO:0004129)
- MT-CO2: enables, ISS; contributes to, ISS

sequence-specific DNA binding (molecular function, GO:0043565)
- EGR2: enables, ISS

transcription cis-regulatory region binding (molecular function, GO:0000976)
- EGR2: enables, ISS

Organism: Cerdocyon thous
